Organism: Schizosaccharomyces pombe
Source: PomBase single-locus phenotype annotations (part 2 of 2)

Genes whose perturbation gives this phenotype, continued:
- pho841: pho841delta (deletion, cell growth assay) PMID:37787768
- pib2: pib2delta (deletion, cell growth assay) PMID:37787768
- pka1: pka1delta (deletion, cell growth assay) PMID:37787768
- plb3: plb3delta (deletion, cell growth assay) PMID:37787768
- plb5: plb5delta (deletion, cell growth assay) PMID:37787768
- pld1 (phospholipase D Pld1): pld1delta (deletion, cell growth assay) PMID:37787768
- pmd1: pmd1delta (deletion, cell growth assay) PMID:37787768
- pmp3: pmp3delta (deletion, cell growth assay) PMID:37787768
- pmr1: pmr1delta (deletion, cell growth assay) PMID:37787768
- png2: png2delta (deletion, cell growth assay) PMID:37787768
- pnu1: pnu1delta (deletion, cell growth assay) PMID:37787768
- pof3: pof3delta (deletion, cell growth assay) PMID:37787768
- pof4 (putative elongin-A Pof4): pof4delta (deletion, cell growth assay) PMID:37787768
- pof7: pof7delta (deletion, cell growth assay) PMID:37787768
- ppa1: ppa1delta (deletion, cell growth assay) PMID:37787768
- pph3: pph3delta (deletion, cell growth assay) PMID:37787768
- ppk13: ppk13delta (deletion, cell growth assay) PMID:37787768
- ppk18: ppk18delta (deletion, cell growth assay) PMID:37787768
- ppr2 (PPR repeat-containing protein Ppr2): ppr2delta (deletion, cell growth assay) PMID:37787768
- ppr5: ppr5delta (deletion, cell growth assay) PMID:37787768
- ppr6: ppr6delta (deletion, cell growth assay) PMID:37787768
- psg1: psg1delta (deletion, cell growth assay) PMID:37787768
- psg2: psg2delta (deletion, cell growth assay) PMID:37787768
- pso2: pso2delta (deletion, cell growth assay) PMID:37787768
- pth1: pth1delta (deletion, cell growth assay) PMID:37787768
- ptn1: ptn1delta (deletion, cell growth assay) PMID:37787768
- pub1: pub1delta (deletion, cell growth assay) PMID:37787768
- puf1 (RNA-binding protein): puf1delta (deletion, cell growth assay) PMID:37787768
- puf5 (pumilio family RNA-binding protein Puf5): puf5delta (deletion, cell growth assay) PMID:37787768
- pus2: pus2delta (deletion, cell growth assay) PMID:37787768
- pus7: pus7delta (deletion, cell growth assay) PMID:37787768
- put1: put1delta (deletion, cell growth assay) PMID:37787768
- put2: put2delta (deletion, cell growth assay) PMID:37787768
- put4: put4delta (deletion, cell growth assay) PMID:37787768
- pvg2: pvg2delta (deletion, cell growth assay) PMID:37787768
- pvg5: pvg5delta (deletion, cell growth assay) PMID:37787768
- pxp2: pxp2delta (deletion, cell growth assay) PMID:37787768
- pyp1: pyp1delta (deletion, cell growth assay) PMID:37787768
- qcr8: qcr8delta (deletion, cell growth assay) PMID:37787768
- qcr9: qcr9delta (deletion, cell growth assay) PMID:37787768
- rad1: rad1delta (deletion, cell growth assay) PMID:37787768
- rad17: rad17delta (deletion, cell growth assay) PMID:37787768
- rad26: rad26delta (deletion, cell growth assay) PMID:37787768
- rad9: rad9delta (deletion, cell growth assay) PMID:37787768
- raf2: raf2delta (deletion, cell growth assay) PMID:37787768
- rap1: rap1delta (deletion, cell growth assay) PMID:37787768
- rav1: rav1delta (deletion, cell growth assay) PMID:37787768
- rbk1: rbk1delta (deletion, cell growth assay) PMID:37787768
- rbm10: rbm10delta (deletion, cell growth assay) PMID:37787768
- rbm8: rbm8delta (deletion, cell growth assay) PMID:37787768
- rdl2: rdl2delta (deletion, cell growth assay) PMID:37787768
- rec11: rec11delta (deletion, cell growth assay) PMID:37787768
- rec15: rec15delta (deletion, cell growth assay) PMID:37787768
- reg1: reg1delta (deletion, cell growth assay) PMID:37787768
- rex3: rex3delta (deletion, cell growth assay) PMID:37787768
- rga5: rga5delta (deletion, cell growth assay) PMID:37787768
- rga7: rga7delta (deletion, cell growth assay) PMID:37787768
- rgp1: rgp1delta (deletion, cell growth assay) PMID:37787768
- rhp41: rhp41delta (deletion, cell growth assay) PMID:37787768
- ric1: ric1delta (deletion, cell growth assay) PMID:37787768
- rmn1: rmn1delta (deletion, cell growth assay) PMID:37787768
- rmr1: rmr1delta (deletion, cell growth assay) PMID:37787768
- rnc1: rnc1delta (deletion, cell growth assay) PMID:37787768
- rnf10: rnf10delta (deletion, cell growth assay) PMID:37787768
- rnf13: rnf13delta (deletion, cell growth assay) PMID:37787768
- rnh203: rnh203delta (deletion, cell growth assay) PMID:37787768
- rns1: rns1delta (deletion, cell growth assay) PMID:37787768
- rpa12: rpa12delta (deletion, cell growth assay) PMID:37787768
- rpb9: rpb9delta (deletion, cell growth assay) PMID:37787768
- rpl1202: rpl1202delta (deletion, cell growth assay) PMID:37787768
- rpl2001: rpl2001delta (deletion, cell growth assay) PMID:37787768
- rpp201: rpp201delta (deletion, cell growth assay) PMID:37787768
- rps1202: rps1202delta (deletion, cell growth assay) PMID:37787768
- rps1502: rps1502delta (deletion, cell growth assay) PMID:37787768
- rps3002: rps3002delta (deletion, cell growth assay) PMID:37787768
- rps802: rps802delta (deletion, cell growth assay) PMID:37787768
- rps901: rps901delta (deletion, cell growth assay) PMID:37787768
- rrp16 (rRNA processing protein Rrp16): rrp16delta (deletion, cell growth assay) PMID:37787768
- rsa1: rsa1delta (deletion, cell growth assay) PMID:37787768
- rsc58: rsc58delta (deletion, cell growth assay) PMID:37787768
- rsm1: rsm1delta (deletion, cell growth assay) PMID:37787768
- rsn1: rsn1delta (deletion, cell growth assay) PMID:37787768
- saf1 (splicing-associated factor Saf1): saf1delta (deletion, cell growth assay) PMID:37787768
- sap14: sap14delta (deletion, cell growth assay) PMID:37787768
- sdc1: sdc1delta (deletion, cell growth assay) PMID:37787768
- sdh3: sdh3delta (deletion, cell growth assay) PMID:37787768
- sdh8: sdh8delta (deletion, cell growth assay) PMID:37787768
- sds21: sds21delta (deletion, cell growth assay) PMID:37787768
- sec6102: ssh1delta (deletion, cell growth assay) PMID:37787768
- seh1: seh1delta (deletion, cell growth assay) PMID:37787768
- set3: set3delta (deletion, cell growth assay) PMID:37787768
- shd1: shd1delta (deletion, cell growth assay) PMID:37787768
- sib1: sib1delta (deletion, cell growth assay) PMID:37787768
- sib2: sib2delta (deletion, cell growth assay) PMID:37787768
- sib3: sib3delta (deletion, cell growth assay) PMID:37787768
- sif3 (Sad1-interacting factor 3): sif3delta (deletion, cell growth assay) PMID:37787768
- sip1: sip1delta (deletion, cell growth assay) PMID:37787768
- siw14: siw14delta (deletion, cell growth assay) PMID:37787768
- slr1: slr1delta (deletion, cell growth assay) PMID:37787768
- snf30: snf30delta (deletion, cell growth assay) PMID:37787768
- snf5: snf5delta (deletion, cell growth assay) PMID:37787768
- sod2 (manganese superoxide dismutase): sod2delta (deletion, cell growth assay) PMID:37787768
- spc2: spc2delta (deletion, cell growth assay) PMID:37787768
- spd2: spd2delta (deletion, cell growth assay) PMID:37787768
- spn4: spn4delta (deletion, cell growth assay) PMID:37787768
- spn6: spn6delta (deletion, cell growth assay) PMID:37787768
- spo5: spo5delta (deletion, cell growth assay) PMID:37787768
- SPOM_SPAC1039.04: SPAC1039.04delta (deletion, cell growth assay) PMID:37787768
- SPOM_SPAC1071.09C: djc9delta (deletion, cell growth assay) PMID:37787768
- SPOM_SPAC11D3.15: oxp1delta (deletion, cell growth assay) PMID:37787768
- SPOM_SPAC13G7.09C: SPAC13G7.09cdelta (deletion, cell growth assay) PMID:37787768
- SPOM_SPAC14C4.04: SPAC14C4.04delta (deletion, cell growth assay) PMID:37787768
- SPOM_SPAC15A10.06: nhx1delta (deletion, cell growth assay) PMID:37787768
- SPOM_SPAC1687.08: SPAC1687.08delta (deletion, cell growth assay) PMID:37787768
- SPOM_SPAC16A10.03C: SPAC16A10.03cdelta (deletion, cell growth assay) PMID:37787768
- SPOM_SPAC1834.13: SPAC1834.13delta (deletion, cell growth assay) PMID:37787768
- SPOM_SPAC18B11.11: SPAC18B11.11delta (deletion, cell growth assay) PMID:37787768
- SPOM_SPAC18G6.13: eas1delta (deletion, cell growth assay) PMID:37787768
- SPOM_SPAC1B2.06: SPAC1B2.06delta (deletion, cell growth assay) PMID:37787768
- SPOM_SPAC1B3.01C: SPAC1B3.01cdelta (deletion, cell growth assay) PMID:37787768
- SPOM_SPAC1F12.06C: SPAC1F12.06cdelta (deletion, cell growth assay) PMID:37787768
- SPOM_SPAC1F12.10C (NADPH-hemoprotein reductase): SPAC1F12.10cdelta (deletion, cell growth assay) PMID:37787768
- SPOM_SPAC22F8.03C: SPAC22F8.03cdelta (deletion, cell growth assay) PMID:37787768
- SPOM_SPAC23C4.09C: SPAC23C4.09cdelta (deletion, cell growth assay) PMID:37787768
- SPOM_SPAC23H3.04: SPAC23H3.04delta (deletion, cell growth assay) PMID:37787768
- SPOM_SPAC24H6.08: SPAC24H6.08delta (deletion, cell growth assay) PMID:37787768
- SPOM_SPAC25G10.01: SPAC25G10.01delta (deletion, cell growth assay) PMID:37787768
- SPOM_SPAC26A3.11: SPAC26A3.11delta (deletion, cell growth assay) PMID:37787768
- SPOM_SPAC29B12.13: SPAC29B12.13delta (deletion, cell growth assay) PMID:37787768
- SPOM_SPAC29E6.09 (uncharacterized protein): SPAC29E6.09delta (deletion, cell growth assay) PMID:37787768
- SPOM_SPAC2F3.07C: SPAC2F3.07cdelta (deletion, cell growth assay) PMID:37787768
- SPOM_SPAC2H10.01: SPAC2H10.01delta (deletion, cell growth assay) PMID:37787768
- SPOM_SPAC30D11.14C: SPAC30D11.14cdelta (deletion, cell growth assay) PMID:37787768
- SPOM_SPAC343.21: SPAC343.21delta (deletion, cell growth assay) PMID:37787768
- SPOM_SPAC3F10.12C: SPAC3F10.12cdelta (deletion, cell growth assay) PMID:37787768
- SPOM_SPAC3H1.06C: SPAC3H1.06cdelta (deletion, cell growth assay) PMID:37787768
- SPOM_SPAC3H8.08C (transcription factor): SPAC3H8.08cdelta (deletion, cell growth assay) PMID:37787768
- SPOM_SPAC4G8.08: mrs4delta (deletion, cell growth assay) PMID:37787768
- SPOM_SPAC4G9.19: SPAC4G9.19delta (deletion, cell growth assay) PMID:37787768
- SPOM_SPAC4H3.01: SPAC4H3.01delta (deletion, cell growth assay) PMID:37787768
- SPOM_SPAC4H3.04C: SPAC4H3.04cdelta (deletion, cell growth assay) PMID:37787768
- SPOM_SPAC56F8.12: SPAC56F8.12delta (deletion, cell growth assay) PMID:37787768
- SPOM_SPAC57A10.07: SPAC57A10.07delta (deletion, cell growth assay) PMID:37787768
- SPOM_SPAC683.03: SPAC683.03delta (deletion, cell growth assay) PMID:37787768
- SPOM_SPAC7D4.13C: SPAC7D4.13cdelta (deletion, cell growth assay) PMID:37787768
- SPOM_SPAC824.03C: SPAC824.03cdelta (deletion, cell growth assay) PMID:37787768
- SPOM_SPAC922.04: SPAC922.04delta (deletion, cell growth assay) PMID:37787768
- SPOM_SPAC926.02: SPAC926.02delta (deletion, cell growth assay) PMID:37787768
- SPOM_SPAC977.05C: SPAC977.05cdelta (deletion, cell growth assay) PMID:37787768
- SPOM_SPAP27G11.14C: SPAP27G11.14cdelta (deletion, cell growth assay) PMID:37787768
- SPOM_SPAPB1A10.08: SPAPB1A10.08delta (deletion, cell growth assay) PMID:37787768
- SPOM_SPAPJ691.02: moh1delta (deletion, cell growth assay) PMID:37787768
- SPOM_SPBC106.03: SPBC106.03delta (deletion, cell growth assay) PMID:37787768
- SPOM_SPBC1198.03C: SPBC1198.03cdelta (deletion, cell growth assay) PMID:37787768
- SPOM_SPBC1271.07C: SPBC1271.07cdelta (deletion, cell growth assay) PMID:37787768
- SPOM_SPBC14C8.15: SPBC14C8.15delta (deletion, cell growth assay) PMID:37787768
- SPOM_SPBC16C6.01C: SPBC16C6.01cdelta (deletion, cell growth assay) PMID:37787768
- SPOM_SPBC1703.13C: mir1delta (deletion, cell growth assay) PMID:37787768
- SPOM_SPBC1773.13: SPBC1773.13delta (deletion, cell growth assay) PMID:37787768
- SPOM_SPBC17A3.05C: SPBC17A3.05cdelta (deletion, cell growth assay) PMID:37787768
- SPOM_SPBC18E5.09C: SPBC18E5.09cdelta (deletion, cell growth assay) PMID:37787768
- SPOM_SPBC20F10.02C: SPBC20F10.02cdelta (deletion, cell growth assay) PMID:37787768
- SPOM_SPBC21B10.15: SPBC21B10.15delta (deletion, cell growth assay) PMID:37787768
- SPOM_SPBC23G7.13C: SPBC23G7.13cdelta (deletion, cell growth assay) PMID:37787768
- SPOM_SPBC28F2.05C: SPBC28F2.05cdelta (deletion, cell growth assay) PMID:37787768
- SPOM_SPBC2A9.14: SPBC2A9.14delta (deletion, cell growth assay) PMID:37787768
- SPOM_SPBC30D10.05C: nre1delta (deletion, cell growth assay) PMID:37787768
- SPOM_SPBC428.10: SPBC428.10delta (deletion, cell growth assay) PMID:37787768
- SPOM_SPBC530.11C: SPBC530.11cdelta (deletion, cell growth assay) PMID:37787768
- SPOM_SPBC577.03C: nat9delta (deletion, cell growth assay) PMID:37787768
- SPOM_SPBP23A10.11C: SPBP23A10.11cdelta (deletion, cell growth assay) PMID:37787768
- SPOM_SPBPB10D8.01: SPBPB10D8.01delta (deletion, cell growth assay) PMID:37787768
- SPOM_SPBPB10D8.07C: ssu4delta (deletion, cell growth assay) PMID:37787768
- SPOM_SPCC1020.13C: SPCC1020.13cdelta (deletion, cell growth assay) PMID:37787768
- SPOM_SPCC1259.16: SPCC1259.16delta (deletion, cell growth assay) PMID:37787768
- SPOM_SPCC126.12: SPCC126.12delta (deletion, cell growth assay) PMID:37787768
- SPOM_SPCC1450.12: SPCC1450.12delta (deletion, cell growth assay) PMID:37787768
- SPOM_SPCC1739.08C: SPCC1739.08cdelta (deletion, cell growth assay) PMID:37787768
- SPOM_SPCC18.10: SPCC18.10delta (deletion, cell growth assay) PMID:37787768
- SPOM_SPCC18.17C: hsm3delta (deletion, cell growth assay) PMID:37787768
- SPOM_SPCC191.01 (uncharacterized protein): SPCC191.01delta (deletion, cell growth assay) PMID:37787768
- SPOM_SPCC320.06: SPCC320.06delta (deletion, cell growth assay) PMID:37787768
- SPOM_SPCC417.16: SPCC417.16delta (deletion, cell growth assay) PMID:37787768
- SPOM_SPCC576.02 (hydantoin racemase family protein): SPCC576.02delta (deletion, cell growth assay) PMID:37787768
- SPOM_SPCC622.01C: SPCC622.01cdelta (deletion, cell growth assay) PMID:37787768
- SPOM_SPCC825.01: SPCC825.01delta (deletion, cell growth assay) PMID:37787768
- SPOM_SPCC965.10: SPCC965.10delta (deletion, cell growth assay) PMID:37787768
- SPOM_SPCPB1C11.02: SPCPB1C11.02delta (deletion, cell growth assay) PMID:37787768
- spt6: spt6delta (deletion, cell growth assay) PMID:37787768
- sro1: sro1delta (deletion, cell growth assay) PMID:37787768
- ssp2: ssp2delta (deletion, cell growth assay) PMID:37787768
- sst2: sst2delta (deletion, cell growth assay) PMID:37787768
- sst4: sst4delta (deletion, cell growth assay) PMID:37787768
- stc1: stc1delta (deletion, cell growth assay) PMID:37787768
- ste24: ste24delta (deletion, cell growth assay) PMID:37787768
- sti1: sti1delta (deletion, cell growth assay) PMID:37787768
- swc2: swc2delta (deletion, cell growth assay) PMID:37787768
- swc5: swc5delta (deletion, cell growth assay) PMID:37787768
- swr1: swr1delta (deletion, cell growth assay) PMID:37787768
- syo2: syo2delta (deletion, cell growth assay) PMID:37787768
- tah18: tah18delta (deletion, cell growth assay) PMID:37787768
- tdh1: tdh1delta (deletion, cell growth assay) PMID:37787768
- ted1: ted1delta (deletion, cell growth assay) PMID:37787768
- thi5: thi5delta (deletion, cell growth assay) PMID:37787768
- tht1: tht1delta (deletion, cell growth assay) PMID:37787768
- tra1: tra1delta (deletion, cell growth assay) PMID:37787768
- tri1: tri1delta (deletion, cell growth assay) PMID:37787768
- trk1: trk1delta (deletion, cell growth assay) PMID:37787768
- trm140: trm140delta (deletion, cell growth assay) PMID:37787768
- tsc1: tsc1delta (deletion, cell growth assay) PMID:37787768
- tsc2 (Rheb GAP, tuberin Tsc2): tsc2delta (deletion, cell growth assay) PMID:37787768
- tsr401: tsr401delta (deletion, cell growth assay) PMID:37787768
- tup11: tup11delta (deletion, cell growth assay) PMID:37787768
- tvp15: tvp15delta (deletion, cell growth assay) PMID:37787768
- tyw1: tyw1delta (deletion, cell growth assay) PMID:37787768
- ubc6: ubc6delta (deletion, cell growth assay) PMID:37787768
- ubi4 (ubiquitin): ubi4delta (deletion, cell growth assay) PMID:37787768
- ubp4: ubp4delta (deletion, cell growth assay) PMID:37787768
- ubp9: ubp9delta (deletion, cell growth assay) PMID:37787768
- ucp8: ucp8delta (deletion, cell growth assay) PMID:37787768
- ugp1: ugp1delta (deletion, cell growth assay) PMID:37787768
- vms1 (protein Vms1): vms1delta (deletion, cell growth assay) PMID:37787768
- vps10: vps10delta (deletion, cell growth assay) PMID:37787768
- vps11: vps11delta (deletion, cell growth assay) PMID:37787768
- vps20: vps20delta (deletion, cell growth assay) PMID:37787768
- vps26: vps26delta (deletion, cell growth assay) PMID:37787768
- vps28: vps28delta (deletion, cell growth assay) PMID:37787768
- vps29: vps29delta (deletion, cell growth assay) PMID:37787768
- vps36: vps36delta (deletion, cell growth assay) PMID:37787768
- vps4: vps4delta (deletion, cell growth assay) PMID:37787768
- vps45: vps45delta (deletion, cell growth assay) PMID:37787768
- vps71: vps71delta (deletion, cell growth assay) PMID:37787768
- wtf10: wtf10delta (deletion, cell growth assay) PMID:37787768
- yaf9: yaf9delta (deletion, cell growth assay) PMID:37787768
- yih1: yih1delta (deletion, cell growth assay) PMID:37787768
- yip11: yip11delta (deletion, cell growth assay) PMID:37787768
- yox1 (MBF complex corepressor Yox1): yox1delta (deletion, cell growth assay) PMID:37787768
- ypt71 (GTPase Ypt71): ypt71delta (deletion, cell growth assay) PMID:37787768
- ysp2 (peptidase family M17 cytoplasmic leucyl aminopeptidase yspII (LAP yspII)): ysp2delta (deletion, cell growth assay) PMID:37787768
- zrg17 (Zn(2+) transporter Zrg17): zrg17delta (deletion, cell growth assay) PMID:37787768

Phenotype: decreased cell population growth on proline nitrogen source
A vegetative cell population growth phenotype in which cell growth is decreased relative to normal in a medium containing L-proline as the nitrogen source.
Identifier: FYPO:0000250
Synonyms: decreased vegetative cell growth on proline nitrogen source
Parent terms: is a decreased vegetative cell population growth
